# vnd (ventral nervous system defective)

Organism: Drosophila melanogaster
Source: TFLink, small- and large-scale evidence

Targets (3):
- Bx (Beadex)
- ind (intermediate neuroblasts defective)
- vnd (ventral nervous system defective)
